ZG16B
Homo sapiens, Enrichr library BioPlex 2017

Set type: proteins that physically interact with the named protein or belong to its complex
Resource: http://bioplex.hms.harvard.edu/

Genes (31):
- NSL1 (NSL1 component of MIS12 kinetochore complex)
- GKN1 (gastrokine 1)
- SNAPC1 (small nuclear RNA activating complex polypeptide 1)
- FRMD1 (FERM domain containing 1)
- CAMK1D (calcium/calmodulin dependent protein kinase ID)
- APLF (aprataxin and PNKP like factor)
- B3GALNT1 (beta-1,3-N-acetylgalactosaminyltransferase 1 (Globoside blood group))
- NPB (neuropeptide B)
- PLEKHG6 (pleckstrin homology and RhoGEF domain containing G6)
- DDX31 (DEAD-box helicase 31)
- RCAN1 (regulator of calcineurin 1)
- GTF2B (general transcription factor IIB)
- RCAN2 (regulator of calcineurin 2)
- KIR2DS2 (killer cell immunoglobulin like receptor, two Ig domains and short cytoplasmic tail 2)
- ZBBX (zinc finger B-box domain containing)
- ZNF423 (zinc finger protein 423)
- SNX27 (sorting nexin 27)
- UCP2 (uncoupling protein 2)
- ACAD9 (acyl-CoA dehydrogenase family member 9)
- PCK2 (phosphoenolpyruvate carboxykinase 2, mitochondrial)
- TSFM (Ts translation elongation factor, mitochondrial)
- NRM (nurim)
- SARM1 (sterile alpha and TIR motif containing 1)
- SNRPF (small nuclear ribonucleoprotein polypeptide F)
- PRKAR2B (protein kinase cAMP-dependent type II regulatory subunit beta)
- HBM (hemoglobin subunit mu)
- ITIH2 (inter-alpha-trypsin inhibitor heavy chain 2)
- DDI2 (DDI proteasomal shuttling factor 2)
- ZNF491 (zinc finger protein 491)
- GPX7 (glutathione peroxidase 7)
- TMEM237 (transmembrane protein 237)
